Organism: Homo sapiens
Source: miEAA, miRTarBase mature

microRNAs (2):
- hsa-miR-124-3p
- hsa-miR-26b-5p

microRNA set: SLC26A4
